microRNA set: RFC3
Species: Homo sapiens
Database: miEAA, NPInter mature

microRNAs (9):
hsa-miR-93-3p, hsa-miR-4324, hsa-miR-888-3p, hsa-miR-539-5p, hsa-miR-200c-3p, hsa-miR-4251, hsa-miR-31-3p, hsa-miR-2276-3p, hsa-miR-450b-3p
